# multicellular organismal-level water homeostasis (GO:0050891)

Organism: Mus musculus
Source: miEAA, GO Annotations indirect mature

microRNAs (4):
- mmu-miR-15a-5p
- mmu-miR-181a-5p
- mmu-miR-5116
- mmu-miR-9-5p
